# negative regulation of interleukin-12 production (GO:0032695)

Organism: Mus musculus
Source: miEAA, GO Annotations indirect mature

microRNAs (19):
mmu-let-7b-5p, mmu-let-7e-5p, mmu-miR-10a-5p, mmu-miR-10b-5p, mmu-miR-124-3p, mmu-miR-129-5p, mmu-miR-146b-5p, mmu-miR-1912-3p, mmu-miR-202-3p, mmu-miR-27a-3p, mmu-miR-297a-5p, mmu-miR-297b-5p, mmu-miR-297c-5p, mmu-miR-375-3p, mmu-miR-466l-3p, mmu-miR-669h-3p, mmu-miR-669k-3p, mmu-miR-675-3p, mmu-miR-874-3p
